GO term: nitrate transmembrane transporter activity
Species: Pseudomonas aeruginosa PAO1
Database: Gene Ontology annotations
Description: Enables the transfer of nitrate ions (NO3-) from one side of a membrane to the other.
Identifier: GO:0015112
Parent terms: is a transmembrane transporter activity
Aspect: molecular function
Evidence codes: IBA biological aspect of ancestor; IEA electronic annotation

Genes annotated directly (3):
- nasA (nitrate transporter): enables, IEA; IBA
- narK1 (nitrite extrusion protein 1): enables, IEA; IBA
- narK2 (nitrite extrusion protein 2): enables, IEA; IBA
